Set: PS(18:3(9Z,12Z,15Z)/22:6(4Z,7Z,10Z,13Z,16Z,19Z))
Species: Homo sapiens
Database: Harmonizome dataset HMDB Metabolites of Enzymes
Link: http://www.hmdb.ca/metabolites/HMDB12417
Set type: metabolite
Association: protein-metabolite associations by manual literature curation
Measurement: association by literature curation

Genes (39):
ANXA9 ATP8A1 ATRX CAVIN2 CAVIN3 CPNE1 CPNE6 CXCL16 DGKA DGKB DGKD DGKG FNBP1 FNBP1L INPPL1 JMJD6 MFGE8 MOGAT2 PIK3C2A PISD PLA1A PLA2G10 PLCD3 PLSCR1 PLSCR2
PLSCR3 PLSCR4 PLSCR5 PRKCA PTDSS1 PTDSS2 SCARB1 SCIN SERINC1 SERINC4 SERINC5 SMPD3 SMPD4 TRIP10
